Organism: Homo sapiens
Source: miEAA, miRTarBase mature

microRNAs (5):
hsa-miR-210-3p, hsa-miR-24-3p, hsa-miR-26a-5p, hsa-miR-31-5p, hsa-miR-335-5p

microRNA set: ABCB9
